Organism: Caenorhabditis elegans
Source: WormEnrichr library GO Biological Process AutoRIF Predicted zscore
Set type: genes predicted for the term from their co-expression with genes already linked to it

Genes (200):
abi-1 ain-2 aipr-1 alg-2 ani-1 apr-1 arrd-4 asd-1 atf-7 atg-18 atg-9 B0228.6 bath-40 bath-9 baz-2 bet-2 bris-1 C01F1.6 C02B8.6 C05D9.7 C08F1.10 C32D5.10 C33A11.2 C35E7.5 C50F2.2
cam-1 capg-1 cav-1 cbd-1 cbp-1 cbpl-1 cdc-14 cdc-25.2 cdc-42 ced-9 ceh-58 chdp-1 cht-1 cls-3 cnk-1 cnt-2 coh-1 cpg-1 cpg-2 csk-1 cyd-1 cye-1 cyk-4 daf-1 dip-2
dog-1 dpy-27 EEED8.15 efn-4 egg-1 egl-27 eya-1 F12F6.1 F13B12.6 F20C5.6 F31A3.5 F33E11.3 F33E2.5 F38B7.3 F41H10.3 F53C11.5 F53G2.1 F56C9.10 fbxa-153 fbxc-40 fbxc-51 fzr-1 gei-17 gei-4 gex-2
grld-1 gsp-2 hda-1 hil-3 his-24 hmg-1.2 hmg-11 hmp-1 hmp-2 hrpa-1 hrpr-1 htz-1 icp-1 igcm-3 igcm-4 ing-3 inso-1 inx-3 jmjd-2 K10C3.4 kin-4 lat-1 lbp-1 let-526 let-711
lgl-1 lin-23 lin-28 lin-36 lin-45 lip-1 lmbr-1 lsy-12 lsy-22 M01B12.4 M01B2.10 M04F3.5 M106.2 mab-20 maco-1 magi-1 mbk-2 mel-11 mep-1 mex-1 mig-13 mig-38 mtm-3 mtm-6 nhl-2
nhr-20 nhr-274 nono-1 npp-7 ntl-9 panl-3 par-3 pbrm-1 pig-1 pis-1 pkn-1 pod-1 pqn-20 pqn-53 pqn-59 puf-3 pup-2 pxd-1 pygo-1 R04E5.8 R04E5.9 ret-1 rskn-1 sam-10 scc-3
sel-5 set-16 skn-1 skr-19 skr-21 spk-1 sqv-5 src-1 sto-1 sup-17 sup-26 sur-2 swsn-1 swsn-7 sys-1 T09B4.5 T19B4.5 T24B8.3 T24D1.3 T26C12.3 T28B11.1 T28B8.1 tam-1 tbc-20 tlk-1
top-2 tres-1 tsct-2 unc-108 unc-34 unc-40 unc-71 unc-84 vab-1 vab-15 W04A8.6 W05H9.4 wdr-5.3 wnk-1 xpo-1 Y17G9B.8 Y42H9AR.4 Y43F8C.3 Y48G1C.12 Y50D7A.8 Y73B3A.1 Y77E11A.7 Y82E9BR.17 zfp-1 ztf-6

Set: positive regulation of apoptotic process (GO:0043065)
